Organism: Mus musculus
Source: singleCellBase
Tissue: Pancreas

Markers, PMID 31911451 (2):
- Nkg7 (natural killer cell group 7 sequence)
- Ptprc (protein tyrosine phosphatase receptor type C)

Markers, PMID 32882403 (2):
Nkg7 Ptprc

Markers, PMID 32908137 (1):
Il18r1

Cell type: Natural killer (NK) cells, Pancreas
Papers: Regulatory T cell depletion alters the tumor microenvironment and accelerates pancreatic carcinogenesis | The Gustatory Sensory G-Protein GNAT3 Suppresses Pancreatic Cancer Progression in Mouse | Single-cell transcriptomes of pancreatic preinvasive lesions and cancer reveal acinar metaplastic cells heterogeneity
